Gene class: Elevated expression in Neuronal cells (cell type group) (part 2 of 4)
Species: Homo sapiens
Database: Human Protein Atlas

Genes, continued:
- KDM5B (lysine demethylase 5B): (cell type enhanced, 843.8 nCPM)
- ZNHIT3: (cell type enhanced, 21.8 nCPM)
- JCAD (junctional cadherin 5 associated): (cell type enhanced, 128.2 nCPM)
- LHFPL3: (group enriched, 2734.9 nCPM)
- DPF1: (cell type enhanced, 31.2 nCPM)
- EIF4A1: (cell type enhanced, 53.8 nCPM)
- BCAT1 (branched chain amino acid transaminase 1): (cell type enhanced, 457.9 nCPM)
- LNP1: (group enriched, 216.4 nCPM)
- OR2AG2: (cell type enhanced, 8.3 nCPM)
- NMS: (cell type enhanced, 1.6 nCPM)
- ST6GALNAC6: (group enriched, 14.3 nCPM)
- PTP4A3: (cell type enhanced, 14.8 nCPM)
- MAP4: (cell type enhanced, 1467.7 nCPM)
- PODNL1: (cell type enhanced, 5.7 nCPM)
- MBOAT7: (cell type enhanced, 53.4 nCPM)
- RNF103: (cell type enhanced, 57.8 nCPM)
- GLRB (glycine receptor beta): (cell type enhanced, 132.6 nCPM)
- PCDHGB7: (group enriched, 1.1 nCPM)
- DMRTC1B: (cell type enhanced, 2.5 nCPM)
- RAPGEF4: (cell type enhanced, 679.0 nCPM)
- KCND2: (group enriched, 2155.6 nCPM)
- ADAM23: (cell type enhanced, 502.2 nCPM)
- UNC119 (unc-119 lipid binding chaperone): (cell type enhanced, 17.1 nCPM)
- DPY19L3: (cell type enhanced, 296.5 nCPM)
- LHX4: (group enriched, 145.7 nCPM)
- CIROP: (group enriched, 3.5 nCPM)
- MRM2: (group enriched, 9.0 nCPM)
- MADD: (cell type enhanced, 180.1 nCPM)
- CYP46A1: (cell type enhanced, 134.7 nCPM)
- BTBD17: (cell type enhanced, 8.0 nCPM)
- CORO7: (group enriched, 16.3 nCPM)
- DEMA1: (cell type enhanced, 25.5 nCPM)
- OPCML: (group enriched, 2290.3 nCPM)
- ESRRB (estrogen related receptor beta): (group enriched, 838.4 nCPM)
- CAMKV: (cell type enriched, 84.9 nCPM)
- PLA2G4C: (cell type enhanced, 288.5 nCPM)
- C1QL2: (group enriched, 151.0 nCPM)
- CORO6: (group enriched, 60.5 nCPM)
- CDC42 (cell division cycle 42): (cell type enhanced, 129.6 nCPM)
- ZNF780B (zinc finger protein 780B): (group enriched, 91.8 nCPM)
- SPATA13: (cell type enhanced, 137.3 nCPM)
- ENSG00000254706: (cell type enhanced, 31.1 nCPM)
- PRDM12: (cell type enhanced, 3.7 nCPM)
- MARCHF4: (cell type enhanced, 102.1 nCPM)
- ZBTB4: (group enriched, 49.5 nCPM)
- CCDC177: (cell type enhanced, 11.4 nCPM)
- SCRT1: (cell type enriched, 19.9 nCPM)
- GPRIN1: (cell type enhanced, 23.4 nCPM)
- GLB1L2: (cell type enhanced, 125.0 nCPM)
- TPCN2: (group enriched, 20.2 nCPM)
- NKD2: (cell type enhanced, 1.2 nCPM)
- RTN4RL2: (cell type enhanced, 24.9 nCPM)
- DFFB: (cell type enhanced, 82.8 nCPM)
- CNTN1: (cell type enhanced, 1217.3 nCPM)
- ARK2C: (cell type enhanced, 177.8 nCPM)
- PTPRK: (group enriched, 404.3 nCPM)
- KCNT1: (cell type enhanced, 66.8 nCPM)
- ZDHHC22: (cell type enhanced, 18.1 nCPM)
- MED17: (cell type enhanced, 32.2 nCPM)
- MRPS5: (cell type enhanced, 83.5 nCPM)
- SMIM10L1: (cell type enhanced, 26.4 nCPM)
- ATCAY: (cell type enhanced, 195.6 nCPM)
- MEGF9: (cell type enhanced, 857.0 nCPM)
- MTA2: (cell type enhanced, 51.1 nCPM)
- TIGD5: (group enriched, 4.0 nCPM)
- CALB2: (cell type enhanced, 113.7 nCPM)
- TMEM217: (cell type enhanced, 3.1 nCPM)
- CDH22: (cell type enhanced, 97.7 nCPM)
- GABRQ: (cell type enhanced, 23.5 nCPM)
- SMPD3: (cell type enhanced, 514.9 nCPM)
- FABP12: (group enriched, 314.9 nCPM)
- IMPG2: (cell type enriched, 741.3 nCPM)
- QRFP (pyroglutamylated RFamide peptide): (cell type enhanced, 2.1 nCPM)
- TM6SF2: (group enriched, 3.9 nCPM)
- ABCB6: (group enriched, 21.2 nCPM)
- VWA5B2: (cell type enhanced, 43.7 nCPM)
- ENSG00000268790: (cell type enhanced, 4.0 nCPM)
- NRG1: (group enriched, 4491.6 nCPM)
- CACNG2 (calcium voltage-gated channel auxiliary subunit gamma 2): (group enriched, 212.4 nCPM)
- GRM3: (group enriched, 377.2 nCPM)
- OXR1 (oxidation resistance 1): (cell type enhanced, 2238.8 nCPM)
- VSTM2A: (group enriched, 30.5 nCPM)
- GRID1: (cell type enhanced, 471.1 nCPM)
- COG5: (group enriched, 190.5 nCPM)
- FLRT1: (cell type enhanced, 20.3 nCPM)
- CBY3: (group enriched, 3.0 nCPM)
- COL11A1 (collagen type XI alpha 1 chain): (cell type enhanced, 159.6 nCPM)
- THY1: (cell type enhanced, 179.2 nCPM)
- GABRA6: (group enriched, 87.7 nCPM)
- ADAMTS16: (cell type enhanced, 102.9 nCPM)
- DUS4L: (cell type enhanced, 8.8 nCPM)
- CACNA1I: (cell type enriched, 107.2 nCPM)
- KALRN: (cell type enhanced, 972.0 nCPM)
- ADAM22: (cell type enhanced, 479.1 nCPM)
- C1QTNF9B: (cell type enhanced, 2.4 nCPM)
- BHLHE41: (cell type enhanced, 315.9 nCPM)
- BORCS7: (group enriched, 29.5 nCPM)
- SH3TC2: (cell type enhanced, 192.9 nCPM)
- TNNI3K: (group enriched, 56.5 nCPM)
- DLX1: (cell type enhanced, 19.4 nCPM)
- FSCN2 (fascin actin-bundling protein 2, retinal): (cell type enhanced, 20.5 nCPM)
- RWDD3: (cell type enhanced, 25.0 nCPM)
- SERF1A: (cell type enhanced, 2.5 nCPM)
- STRIP2: (cell type enhanced, 207.8 nCPM)
- KCNQ3: (cell type enhanced, 571.3 nCPM)
- AGAP5: (group enriched, 9.2 nCPM)
- IGDCC4: (cell type enhanced, 64.2 nCPM)
- CADPS: (cell type enhanced, 3076.1 nCPM)
- CALY: (cell type enhanced, 787.3 nCPM)
- PADI2: (cell type enhanced, 231.9 nCPM)
- ATP6V0C: (cell type enhanced, 308.2 nCPM)
- ENTREP2: (group enriched, 192.5 nCPM)
- SYT12: (cell type enhanced, 49.3 nCPM)
- RALYL: (cell type enhanced, 2787.3 nCPM)
- ANKRD24: (cell type enhanced, 42.5 nCPM)
- ENSG00000251357: (cell type enhanced, 3.8 nCPM)
- ZCCHC18: (cell type enhanced, 6.9 nCPM)
- SHC3: (cell type enhanced, 134.0 nCPM)
- WDR47: (cell type enhanced, 219.4 nCPM)
- CCDC181: (cell type enhanced, 116.5 nCPM)
- FAIM: (cell type enhanced, 182.6 nCPM)
- SLC9C2: (group enriched, 95.2 nCPM)
- INSYN1: (cell type enhanced, 14.1 nCPM)
- RFX1: (cell type enhanced, 27.6 nCPM)
- ADGRB1: (group enriched, 84.1 nCPM)
- C11orf87: (cell type enriched, 48.4 nCPM)
- ATP1A3: (cell type enriched, 180.2 nCPM)
- PITPNM2: (cell type enhanced, 573.4 nCPM)
- PEX5L: (group enriched, 2577.3 nCPM)
- PLPPR5: (group enriched, 147.6 nCPM)
- EBF3: (cell type enhanced, 123.6 nCPM)
- GABRA1: (cell type enriched, 224.8 nCPM)
- C2: (cell type enhanced, 11.5 nCPM)
- CALHM1 (calcium homeostasis modulator 1): (cell type enhanced, 1.6 nCPM)
- ABCA7: (cell type enhanced, 380.3 nCPM)
- LRP4: (cell type enhanced, 200.8 nCPM)
- RPS6KA6: (cell type enhanced, 117.1 nCPM)
- PHF21B: (cell type enhanced, 176.0 nCPM)
- ST3GAL3: (group enriched, 147.1 nCPM)
- MSANTD3: (cell type enhanced, 36.9 nCPM)
- CADM1 (cell adhesion molecule 1): (cell type enhanced, 4758.6 nCPM)
- DPP6: (cell type enhanced, 2244.3 nCPM)
- GDPD5: (cell type enhanced, 231.9 nCPM)
- MAPK8IP2 (mitogen-activated protein kinase 8 interacting protein 2): (cell type enhanced, 52.0 nCPM)
- NELL1 (neural EGFL like 1): (cell type enhanced, 361.2 nCPM)
- WSCD1: (cell type enhanced, 49.8 nCPM)
- FLACC1: (cell type enhanced, 61.2 nCPM)
- PCDHGB6: (group enriched, 2.8 nCPM)
- BMPER: (cell type enhanced, 202.7 nCPM)
- HTR1E (5-hydroxytryptamine receptor 1E): (cell type enhanced, 115.0 nCPM)
- IL1RAPL1: (cell type enhanced, 2265.1 nCPM)
- GPR158: (group enriched, 1149.9 nCPM)
- MAB21L2: (cell type enhanced, 18.0 nCPM)
- ENTPD3: (cell type enhanced, 113.8 nCPM)
- PCGF2: (group enriched, 10.8 nCPM)
- GPR22: (cell type enriched, 41.7 nCPM)
- LRP3: (cell type enhanced, 38.6 nCPM)
- IRX6: (cell type enhanced, 11.9 nCPM)
- ZNF385C: (cell type enhanced, 26.0 nCPM)
- DNM3: (cell type enhanced, 807.0 nCPM)
- ARL4D: (cell type enhanced, 326.4 nCPM)
- NPIPA7: (cell type enhanced, 2.0 nCPM)
- L2HGDH: (cell type enhanced, 211.2 nCPM)
- SULT1A1: (cell type enhanced, 64.5 nCPM)
- KCNF1: (cell type enhanced, 10.7 nCPM)
- WNK2: (cell type enhanced, 474.1 nCPM)
- OR14I1: (cell type enriched, 2.1 nCPM)
- KSR1: (cell type enhanced, 271.2 nCPM)
- RIGI: (group enriched, 34.3 nCPM)
- ENC1: (cell type enhanced, 197.3 nCPM)
- SRSF6: (cell type enhanced, 52.9 nCPM)
- NEK10: (cell type enhanced, 443.0 nCPM)
- HTRA1: (cell type enhanced, 530.9 nCPM)
- VSNL1: (cell type enhanced, 393.3 nCPM)
- GALT: (cell type enhanced, 27.8 nCPM)
- CACNA1E: (group enriched, 486.0 nCPM)
- NTRK3: (cell type enhanced, 469.7 nCPM)
- EDC4 (enhancer of mRNA decapping 4): (cell type enhanced, 17.1 nCPM)
- RBAK: (group enriched, 15.1 nCPM)
- NEURL1: (cell type enhanced, 379.7 nCPM)
- SAMD5 (sterile alpha motif domain containing 5): (cell type enhanced, 911.4 nCPM)
- RP1L1: (cell type enriched, 17.1 nCPM)
- ENSG00000268133: (cell type enhanced, 4.1 nCPM)
- TRAPPC5: (cell type enhanced, 42.3 nCPM)
- PCDHB14: (group enriched, 13.9 nCPM)
- GSC2: (group enriched, 2.1 nCPM)
- ZKSCAN7: (cell type enhanced, 6.9 nCPM)
- NGEF: (cell type enhanced, 123.4 nCPM)
- NRN1: (cell type enhanced, 94.0 nCPM)
- TMEM121B: (cell type enhanced, 6.0 nCPM)
- SDHA: (cell type enhanced, 46.0 nCPM)
- SLC33A1: (group enriched, 29.0 nCPM)
- AGAP1: (cell type enhanced, 3715.9 nCPM)
- EIF3C: (cell type enhanced, 51.0 nCPM)
- OR56A3: (group enriched, 3.9 nCPM)
- CAMSAP1: (cell type enhanced, 493.6 nCPM)
- PRXL2B: (cell type enhanced, 13.0 nCPM)
- PDE6A: (cell type enriched, 6364.0 nCPM)
- NMBR: (cell type enhanced, 9.7 nCPM)
- TNK1: (cell type enhanced, 2.9 nCPM)
- ENSG00000267561: (cell type enhanced, 3.9 nCPM)
- KCNJ6: (cell type enhanced, 434.7 nCPM)
- HS6ST3: (cell type enhanced, 1317.2 nCPM)
- CCR8: (group enriched, 4.1 nCPM)
- OSBPL5: (cell type enhanced, 160.3 nCPM)
- GBX2: (group enriched, 2.7 nCPM)
- RP1: (group enriched, 946.4 nCPM)
- TBC1D16: (cell type enhanced, 336.6 nCPM)
- AC145212.1: (group enriched, 75.3 nCPM)
- SLC9A5: (cell type enhanced, 32.1 nCPM)
- CACNG4: (cell type enhanced, 73.5 nCPM)
- ITIH4: (cell type enhanced, 15.5 nCPM)
- OR52E5 (olfactory receptor family 52 subfamily E member 5): (cell type enhanced, 3.9 nCPM)
- OR2M4: (cell type enhanced, 11.6 nCPM)
- XKR4: (group enriched, 763.3 nCPM)
- DRD3: (group enriched, 26.0 nCPM)
- CACNG5: (group enriched, 170.3 nCPM)
- ZNF593OS: (group enriched, 228.4 nCPM)
- ACTL6B: (group enriched, 42.5 nCPM)
- PSRC1: (cell type enhanced, 39.9 nCPM)
- ZNF707 (zinc finger protein 707): (group enriched, 3.8 nCPM)
- TMEM132E: (cell type enhanced, 21.5 nCPM)
- ROM1: (cell type enriched, 1647.4 nCPM)
- EXOSC4: (cell type enhanced, 7.9 nCPM)
- GRIN2B: (cell type enhanced, 895.2 nCPM)
- SGCZ: (group enriched, 1645.0 nCPM)
- SLC25A32: (cell type enhanced, 36.3 nCPM)
- OR1I1: (cell type enhanced, 2.1 nCPM)
- NFKBIL1: (cell type enhanced, 10.8 nCPM)
- CDIP1: (cell type enhanced, 45.3 nCPM)
- TTC9B: (group enriched, 70.7 nCPM)
- RXRB: (group enriched, 17.7 nCPM)
- KCNJ4: (group enriched, 12.5 nCPM)
- GRM6 (glutamate metabotropic receptor 6): (cell type enriched, 436.4 nCPM)
- FCHSD1: (cell type enhanced, 54.1 nCPM)
- MCHR1: (group enriched, 4.4 nCPM)
- EPB41L3: (cell type enhanced, 591.0 nCPM)
- ARSG: (cell type enhanced, 161.3 nCPM)
- ADGRG4: (group enriched, 68.1 nCPM)
- NRIP3: (group enriched, 190.3 nCPM)
- SP7: (cell type enhanced, 4.1 nCPM)
- MCF2L2: (cell type enhanced, 1045.4 nCPM)
- ATP6V1G2: (group enriched, 77.6 nCPM)
- ATP6V0A1: (cell type enhanced, 409.9 nCPM)
- SPTBN2: (cell type enhanced, 209.1 nCPM)
- LAPTM4B: (cell type enhanced, 641.1 nCPM)
- TUT1: (cell type enhanced, 4.0 nCPM)
- VPS53: (cell type enhanced, 186.7 nCPM)
- SPNS1: (group enriched, 14.8 nCPM)
- ST6GALNAC5: (cell type enhanced, 701.8 nCPM)
- TMEM229B: (cell type enhanced, 89.0 nCPM)
- OR1L6 (olfactory receptor family 1 subfamily L member 6): (cell type enhanced, 1.4 nCPM)
- ZFHX3: (cell type enhanced, 1734.4 nCPM)
- NDN: (cell type enriched, 113.7 nCPM)
- TMX2: (group enriched, 48.2 nCPM)
- FBXO31: (cell type enhanced, 178.0 nCPM)
- AMER2: (group enriched, 106.2 nCPM)
- CACNB2 (calcium voltage-gated channel auxiliary subunit beta 2): (cell type enhanced, 2325.5 nCPM)
- ENSG00000276302: (cell type enhanced, 8.3 nCPM)
- PCDH19: (cell type enhanced, 66.0 nCPM)
- FOXG1: (group enriched, 39.4 nCPM)
- RTN1: (cell type enhanced, 722.2 nCPM)
- NAALAD2: (cell type enhanced, 125.2 nCPM)
- LRIT3 (leucine rich repeat, Ig-like and transmembrane domains 3): (group enriched, 8.3 nCPM)
- JPH3: (cell type enhanced, 62.5 nCPM)
- TENM2: (cell type enhanced, 2708.6 nCPM)
- CABP2 (calcium binding protein 2): (cell type enriched, 72.6 nCPM)
- MAGED4B: (group enriched, 1.6 nCPM)
- ZNF491: (cell type enhanced, 32.5 nCPM)
- SLC7A4: (cell type enhanced, 5.7 nCPM)
- DYNC1I1: (cell type enhanced, 633.1 nCPM)
- FRMD3: (cell type enhanced, 1020.4 nCPM)
- ADAMTS19: (cell type enhanced, 221.9 nCPM)
- ZNF23: (group enriched, 14.4 nCPM)
- CDR2 (cerebellar degeneration related protein 2): (group enriched, 153.6 nCPM)
- GAL3ST3: (cell type enhanced, 15.3 nCPM)
- DCST2: (cell type enhanced, 33.6 nCPM)
- TOP3A: (group enriched, 28.4 nCPM)
- HHATL: (cell type enhanced, 70.1 nCPM)
- ASIC4: (group enriched, 171.7 nCPM)
- KCNG2 (potassium voltage-gated channel modifier subfamily G member 2): (cell type enhanced, 306.5 nCPM)
- PLXDC1: (cell type enriched, 488.5 nCPM)
- HCN2: (group enriched, 95.0 nCPM)
- DLGAP2: (group enriched, 871.2 nCPM)
- SGTB: (cell type enhanced, 84.1 nCPM)
- SGCD: (cell type enhanced, 951.6 nCPM)
- ZMYND19: (cell type enriched, 408.8 nCPM)
- HHLA1: (cell type enhanced, 2.3 nCPM)
- ZPBP: (group enriched, 795.2 nCPM)
- ELAVL2: (cell type enhanced, 353.3 nCPM)
- KCNJ3: (cell type enhanced, 578.5 nCPM)
- PLCH2: (group enriched, 29.2 nCPM)
- PALB2: (cell type enhanced, 53.8 nCPM)
- USP49: (group enriched, 60.4 nCPM)
- AK5: (cell type enhanced, 371.1 nCPM)
- C1QTNF3: (cell type enhanced, 8.1 nCPM)
- CIART: (cell type enhanced, 45.5 nCPM)
- KCNB2: (cell type enhanced, 5059.4 nCPM)
- ANKRD27: (cell type enhanced, 192.5 nCPM)
- KCTD7: (cell type enhanced, 28.9 nCPM)
- IL4: (cell type enhanced, 2.6 nCPM)
- GABBR2: (group enriched, 371.5 nCPM)
- COL11A2: (group enriched, 5.5 nCPM)
- MYO3B: (cell type enhanced, 1459.4 nCPM)
- OR6J1: (cell type enriched, 33.1 nCPM)
- CHST8: (cell type enhanced, 123.6 nCPM)
- C1QL1: (cell type enhanced, 434.7 nCPM)
- GNAT2 (G protein subunit alpha transducin 2): (cell type enhanced, 229.8 nCPM)
- CPLX3: (group enriched, 2.1 nCPM)
- TTYH2: (cell type enhanced, 111.2 nCPM)
- MAP1B: (cell type enhanced, 838.2 nCPM)
- TAFA2: (cell type enhanced, 696.4 nCPM)
- IFITM10: (group enriched, 10.8 nCPM)
- KCNQ5: (cell type enhanced, 1755.9 nCPM)
- RAB41: (cell type enriched, 229.8 nCPM)
- ASTN1: (group enriched, 343.9 nCPM)
- CAMK2B: (cell type enhanced, 624.9 nCPM)
- GLMN: (cell type enriched, 486.8 nCPM)
- ZNF326 (zinc finger protein 326): (cell type enhanced, 551.9 nCPM)
- TMEM132D: (cell type enhanced, 359.3 nCPM)
- RAB3A: (cell type enhanced, 64.1 nCPM)
- KCNK10: (cell type enhanced, 58.1 nCPM)
- KCND3: (cell type enhanced, 265.2 nCPM)
- TRIM46: (cell type enhanced, 21.0 nCPM)
- ADARB2: (cell type enhanced, 1234.7 nCPM)
- REDIC1 (regulator of DNA class I crossover intermediates 1): (cell type enhanced, 118.2 nCPM)
- TRIM27: (cell type enhanced, 30.1 nCPM)
- PCDHB9: (cell type enhanced, 11.0 nCPM)
- ASAH2B: (cell type enhanced, 35.2 nCPM)
- KHDRBS2: (cell type enhanced, 963.4 nCPM)
- RORA: (cell type enhanced, 5473.1 nCPM)
- ZNF852 (zinc finger protein 852): (group enriched, 12.8 nCPM)
- FUT9: (cell type enhanced, 426.3 nCPM)
- NSF: (cell type enhanced, 184.5 nCPM)
- PMCH: (cell type enriched, 81.0 nCPM)
- TMEM108: (cell type enhanced, 2247.4 nCPM)
- TAF1L: (group enriched, 11.0 nCPM)
- MGAT3: (cell type enhanced, 62.5 nCPM)
- SOWAHA: (cell type enhanced, 90.2 nCPM)
- GALNT9: (group enriched, 60.2 nCPM)
- PLCH1: (cell type enhanced, 419.3 nCPM)
- RTEL1: (cell type enhanced, 15.3 nCPM)
- ST8SIA2: (cell type enhanced, 9.9 nCPM)
- NPIPB11: (cell type enhanced, 42.1 nCPM)
- AGBL4: (cell type enhanced, 2521.4 nCPM)
- PCDHGA5: (group enriched, 3.1 nCPM)
- RAD50: (group enriched, 105.7 nCPM)
- PAPPA (pappalysin 1): (cell type enhanced, 216.2 nCPM)
- CIT: (cell type enhanced, 190.2 nCPM)
- NTN5: (cell type enhanced, 18.0 nCPM)
- CALB1 (calbindin 1): (cell type enhanced, 88.1 nCPM)
- FAM135B: (cell type enhanced, 706.4 nCPM)
- TCERG1L: (cell type enriched, 665.1 nCPM)
- EPHA6: (group enriched, 983.4 nCPM)
- TIMM22: (cell type enhanced, 14.2 nCPM)
- WDR62: (cell type enhanced, 124.2 nCPM)
- BGLAP (bone gamma-carboxyglutamate protein): (cell type enhanced, 2.1 nCPM)
- ZNF10: (group enriched, 106.7 nCPM)
- ENSG00000260836: (cell type enhanced, 1.6 nCPM)
- LOC112694756 (uncharaterized LOC112694756): (cell type enhanced, 12.0 nCPM)
- MAP4K1: (cell type enhanced, 45.4 nCPM)
- SEMA6D: (cell type enhanced, 888.1 nCPM)
- SERPINI1: (cell type enhanced, 179.2 nCPM)
- ENSG00000248751: (cell type enhanced, 2.1 nCPM)
- SCG3: (cell type enhanced, 122.1 nCPM)
- PPP2R2C (protein phosphatase 2 regulatory subunit Bgamma): (cell type enhanced, 254.9 nCPM)
- ENSG00000285868: (cell type enhanced, 58.1 nCPM)
- TTC39C: (cell type enhanced, 1430.0 nCPM)
- SNX29: (cell type enhanced, 2109.4 nCPM)
- UBE2O (ubiquitin conjugating enzyme E2 O): (cell type enhanced, 193.1 nCPM)
- KLHDC8A: (cell type enhanced, 95.5 nCPM)
- KANSL1: (group enriched, 455.9 nCPM)
- CHRNA7: (cell type enhanced, 46.2 nCPM)
- TVP23C: (group enriched, 92.0 nCPM)
- RABL3: (cell type enhanced, 200.8 nCPM)
- FABP9: (cell type enhanced, 3.9 nCPM)
- KCNH6: (cell type enhanced, 48.2 nCPM)
- LENG8: (cell type enhanced, 76.0 nCPM)
- KAT6B: (group enriched, 199.0 nCPM)
- GDPD1: (cell type enhanced, 81.1 nCPM)
- ASNS: (cell type enhanced, 59.7 nCPM)
- FAIM2: (group enriched, 148.6 nCPM)
- VASH1: (cell type enhanced, 273.3 nCPM)
- H2BC26: (group enriched, 3.3 nCPM)
- IMPDH1: (cell type enhanced, 117.9 nCPM)
- PRRG3: (cell type enhanced, 17.8 nCPM)
- NETO1 (neuropilin and tolloid like 1): (cell type enriched, 1084.1 nCPM)
- CHL1: (cell type enhanced, 553.0 nCPM)
- MARCHF8: (cell type enhanced, 291.9 nCPM)
- LRRC7: (group enriched, 1786.4 nCPM)
- SMG8: (cell type enhanced, 6.9 nCPM)
- RUNX1T1: (cell type enhanced, 516.2 nCPM)
- CARTPT: (group enriched, 224.1 nCPM)
- TTC8: (cell type enhanced, 322.4 nCPM)
- ADAM11: (cell type enriched, 58.1 nCPM)
- CRY2: (cell type enhanced, 223.7 nCPM)
- ATG9A (autophagy related 9A): (cell type enhanced, 18.0 nCPM)
- PNMA3: (group enriched, 54.0 nCPM)
- PKD1L1: (cell type enhanced, 126.5 nCPM)
- KCNA5: (cell type enhanced, 101.9 nCPM)
- SAMD3: (cell type enhanced, 220.2 nCPM)
- GRIP2 (glutamate receptor interacting protein 2): (group enriched, 79.0 nCPM)
- KYAT1 (kynurenine aminotransferase 1): (group enriched, 47.6 nCPM); (cell type enhanced, 14.5 nCPM)
- SANBR (SANT and BTB domain regulator of CSR): (cell type enhanced, 227.9 nCPM)
- GPR149: (group enriched, 171.3 nCPM)
- SLC60A1: (group enriched, 238.5 nCPM)
- CADM3: (group enriched, 166.7 nCPM)
- SHISA9: (cell type enhanced, 570.2 nCPM)
- STN1: (cell type enhanced, 14.9 nCPM)
- ZNF436: (group enriched, 5.5 nCPM)
- ENSG00000267173: (cell type enhanced, 2.8 nCPM)
- TLCD3B: (group enriched, 127.4 nCPM)
- THSD1: (cell type enhanced, 46.4 nCPM)
- AANAT: (group enriched, 175.9 nCPM)
- OPRL1: (cell type enhanced, 11.9 nCPM)
- VOPP1: (cell type enhanced, 1262.8 nCPM)
- SLC8A3: (cell type enhanced, 325.4 nCPM)
- ABCF2: (group enriched, 15.6 nCPM)
- KCNQ2: (group enriched, 91.7 nCPM)
- LDLRAD4 (low density lipoprotein receptor class A domain containing 4): (cell type enhanced, 1705.8 nCPM)
- DDX39B: (group enriched, 54.4 nCPM)
- GRK1: (cell type enhanced, 2.8 nCPM)
- GRM7: (group enriched, 1036.8 nCPM)
- ZNF35: (cell type enhanced, 12.9 nCPM)
- LRRN1: (cell type enhanced, 156.8 nCPM)
- ROGDI: (cell type enhanced, 44.3 nCPM)
- GLYATL2: (cell type enhanced, 50.2 nCPM)
- TCEAL6: (cell type enhanced, 36.9 nCPM)
- LENG9: (cell type enhanced, 6.8 nCPM)
- ENO2: (cell type enriched, 468.7 nCPM)
- SRRM3: (group enriched, 513.4 nCPM)
- MTHFD1L: (cell type enhanced, 585.8 nCPM)
- ZC3H11A: (group enriched, 96.8 nCPM)
- ZFYVE28: (cell type enhanced, 224.0 nCPM)
- KCNH7 (potassium voltage-gated channel subfamily H member 7): (group enriched, 969.6 nCPM)
- HTD2: (group enriched, 13.6 nCPM)
- SCN2A: (cell type enhanced, 682.9 nCPM)
- SPDYE10 (speedy/RINGO cell cycle regulator family member E10): (cell type enhanced, 23.2 nCPM)
- FGF17: (cell type enhanced, 12.2 nCPM)
- SEPTIN3 (septin 3): (cell type enhanced, 55.5 nCPM)
- RAP1GAP2: (cell type enhanced, 633.5 nCPM)
- EZH1 (enhancer of zeste 1 polycomb repressive complex 2 subunit): (cell type enhanced, 267.1 nCPM)
- KCNC4: (cell type enhanced, 74.3 nCPM)
- RASSF2: (cell type enhanced, 323.5 nCPM)
- ASPNAT (aspartate N-acetyltransferase): (cell type enhanced, 50.1 nCPM)
- TRPM1: (group enriched, 275.6 nCPM)
- JAKMIP1 (janus kinase and microtubule interacting protein 1): (group enriched, 168.5 nCPM)
- CNGB1: (cell type enriched, 1524.0 nCPM)
- NAA40 (N-alpha-acetyltransferase 40, NatD catalytic subunit): (cell type enhanced, 106.2 nCPM)
- GPR83: (group enriched, 8.7 nCPM)
- LRRTM4: (group enriched, 2339.3 nCPM)
- FHOD3: (cell type enhanced, 1144.8 nCPM)
- ZNF30: (cell type enhanced, 56.7 nCPM)
- LRP6: (group enriched, 73.3 nCPM)
- RNF187: (cell type enhanced, 44.5 nCPM)
- FPGT (fucose-1-phosphate guanylyltransferase): (cell type enhanced, 34.8 nCPM)
- SMIM45: (group enriched, 13.1 nCPM)
- RCBTB1: (cell type enhanced, 147.0 nCPM)
- NLK: (cell type enhanced, 931.6 nCPM)
- XKR7 (XK related 7): (group enriched, 19.8 nCPM)
- NEFM: (cell type enhanced, 135.2 nCPM)
- PDZD9: (cell type enhanced, 4.8 nCPM)
- ACAP3: (cell type enhanced, 111.2 nCPM)
- FRMD4B: (cell type enhanced, 1235.9 nCPM)
- SH3GL2: (cell type enhanced, 549.9 nCPM)
- CRHR1: (cell type enriched, 35.3 nCPM)
- RPH3A: (group enriched, 220.1 nCPM)
- BARHL2: (cell type enriched, 40.1 nCPM)
- CLEC6A: (cell type enhanced, 2.3 nCPM)
- PRIMA1: (cell type enhanced, 29.8 nCPM)
- L3MBTL1: (group enriched, 31.0 nCPM)
- TMEM196: (cell type enhanced, 330.3 nCPM)
- ST8SIA3: (cell type enhanced, 110.9 nCPM)
- CASKIN1: (cell type enhanced, 65.7 nCPM)
- GPR6: (group enriched, 13.3 nCPM)
- NOVA1: (cell type enhanced, 778.2 nCPM)
- MRNIP: (group enriched, 46.9 nCPM)
- DGKE: (cell type enhanced, 243.3 nCPM)
- CNGB3 (cyclic nucleotide gated channel subunit beta 3): (group enriched, 855.0 nCPM)
- SAMD1: (cell type enhanced, 7.8 nCPM)
- FAM163B: (group enriched, 27.5 nCPM)
- TMEM266: (cell type enhanced, 125.2 nCPM)
- ARL6: (cell type enhanced, 230.2 nCPM)
- CBLN2: (group enriched, 120.5 nCPM)
- NRTN (neurturin): (cell type enhanced, 96.5 nCPM)
- ADAM19: (cell type enhanced, 374.7 nCPM)
- DUSP14: (cell type enhanced, 13.3 nCPM)
- EPDR1: (cell type enhanced, 91.6 nCPM)
- NLGN4Y: (cell type enhanced, 420.0 nCPM)
- ENSG00000285382: (cell type enhanced, 44.6 nCPM)
- NHLH2: (cell type enhanced, 8.0 nCPM)
- NRXN2: (cell type enhanced, 219.6 nCPM)
- TBC1D32: (cell type enhanced, 614.9 nCPM)
- FAM161A: (cell type enhanced, 395.5 nCPM)
- ARL3: (cell type enhanced, 382.2 nCPM)
- ANK2: (cell type enhanced, 2652.5 nCPM)
- KIF5A: (cell type enhanced, 124.9 nCPM)
- IQCK: (cell type enhanced, 339.8 nCPM)
- FGF9: (cell type enhanced, 96.6 nCPM)
- PDE1A (phosphodiesterase 1A): (cell type enhanced, 1085.0 nCPM)
- SULT1A3 (sulfotransferase family 1A member 3): (cell type enhanced, 3.7 nCPM)
- FAM131C: (cell type enhanced, 18.0 nCPM)
- BTBD8: (cell type enhanced, 212.0 nCPM)
- KCNK4: (group enriched, 11.2 nCPM)
- CHN1: (cell type enhanced, 403.6 nCPM)
- TMEM179: (group enriched, 36.0 nCPM)
- KRTAP5-7: (group enriched, 2.1 nCPM)
- RIMKLA: (cell type enhanced, 64.2 nCPM)
- FEZ1: (cell type enhanced, 154.3 nCPM)
- SYT5: (cell type enhanced, 47.4 nCPM)
- ANKRD30B: (cell type enhanced, 49.5 nCPM)
- HACE1: (cell type enhanced, 160.7 nCPM)
- DRD4: (group enriched, 49.7 nCPM)
- RNF182: (cell type enhanced, 45.8 nCPM)
- KIAA1614: (cell type enhanced, 139.4 nCPM)
- SLC29A4: (cell type enhanced, 210.4 nCPM)
- LINC02218: (group enriched, 18.4 nCPM)
- NEGR1: (cell type enhanced, 2355.1 nCPM)
- ISY1: (cell type enhanced, 15.0 nCPM)
- B3GAT2 (beta-1,3-glucuronyltransferase 2): (cell type enhanced, 372.6 nCPM)
- ZNF773 (zinc finger protein 773): (cell type enhanced, 8.1 nCPM)
- MAGEE2: (cell type enhanced, 1.9 nCPM)
- TRPC7: (cell type enhanced, 132.8 nCPM)
- CASP8AP2: (cell type enhanced, 40.4 nCPM)
- PANX3: (group enriched, 4.0 nCPM)
- PARP16: (cell type enhanced, 131.8 nCPM)
- RGS16: (cell type enhanced, 357.5 nCPM)
- NEIL2: (cell type enhanced, 17.7 nCPM)
- GPM6A: (cell type enhanced, 1071.4 nCPM)
- SNPH: (cell type enhanced, 23.6 nCPM)
- SHANK1 (SH3 and multiple ankyrin repeat domains 1): (cell type enhanced, 122.2 nCPM)
- JPH4: (group enriched, 396.3 nCPM)
- PIGS: (cell type enhanced, 17.4 nCPM)
- CEP120: (cell type enhanced, 138.7 nCPM)
- HAUS7: (cell type enhanced, 10.1 nCPM)
- EGFLAM: (cell type enhanced, 1159.3 nCPM)
- ELMOD1: (cell type enhanced, 268.0 nCPM)
- MRPS12: (cell type enhanced, 8.5 nCPM)
- RHOBTB1: (cell type enhanced, 883.5 nCPM)
- PLPPR4: (group enriched, 199.1 nCPM)
- KCNJ2: (cell type enhanced, 152.3 nCPM)
- ADGRL3: (group enriched, 1762.9 nCPM)
- SYT10: (cell type enhanced, 53.8 nCPM)
- ERCC5: (group enriched, 44.2 nCPM)
- CEP63: (cell type enhanced, 62.9 nCPM)
- RAB39A: (cell type enhanced, 70.4 nCPM)
- THSD7B: (cell type enriched, 1923.2 nCPM)
- KCNN2: (cell type enhanced, 262.7 nCPM)
- CEND1: (cell type enhanced, 69.5 nCPM)
- XKR6 (XK related 6): (group enriched, 542.9 nCPM)
- MAS1: (cell type enriched, 8.1 nCPM)
- ENSG00000270249: (cell type enhanced, 1.8 nCPM)
- NAPEPLD: (cell type enhanced, 84.2 nCPM)
- WDTC1: (cell type enhanced, 240.9 nCPM)
- ACSM4: (group enriched, 19.3 nCPM)
- SH3GL3: (cell type enhanced, 538.9 nCPM)
- VMA12: (cell type enhanced, 13.7 nCPM)
- DDX51: (group enriched, 19.8 nCPM)
- STX16: (group enriched, 39.5 nCPM)
- ACACA: (cell type enhanced, 329.3 nCPM)
- KIRREL2: (cell type enhanced, 58.9 nCPM)
- MMD2: (group enriched, 169.7 nCPM)
- PRR35 (proline rich 35): (cell type enhanced, 17.9 nCPM)
- ZNF883: (group enriched, 67.7 nCPM)
- CDH20: (group enriched, 1298.5 nCPM)
- KIF5C: (cell type enhanced, 375.2 nCPM)
- OPRD1: (group enriched, 27.8 nCPM)
- UNC13A: (cell type enhanced, 296.5 nCPM)
- LRFN5: (cell type enhanced, 634.5 nCPM)
- ARHGDIG: (group enriched, 92.0 nCPM)
- GFRA2 (GDNF family receptor alpha 2): (group enriched, 452.8 nCPM)
- GSTT2B: (cell type enhanced, 3.0 nCPM)
- ADGRL2: (cell type enhanced, 1615.7 nCPM)
- NEFL: (cell type enhanced, 114.2 nCPM)
- NAPB: (cell type enhanced, 166.8 nCPM)
- TMEM255A (transmembrane protein 255A): (cell type enhanced, 37.2 nCPM)
- BCAP29: (cell type enhanced, 84.4 nCPM)
- CPNE5: (cell type enhanced, 139.6 nCPM)
- PRICKLE1: (cell type enhanced, 413.3 nCPM)
- ZYX: (cell type enhanced, 23.8 nCPM)
- PHYHIPL: (cell type enhanced, 332.2 nCPM)
- STX19: (cell type enhanced, 82.2 nCPM)
- PYDC1: (cell type enhanced, 3.9 nCPM)
- RGS20: (group enriched, 211.2 nCPM)
- GJD2: (group enriched, 33.1 nCPM)
- TMEM74B: (cell type enhanced, 27.2 nCPM)
- ZC2HC1B: (group enriched, 6.1 nCPM)
- RHBDL3: (cell type enriched, 767.3 nCPM)
- WWC1: (cell type enhanced, 1037.1 nCPM)
- NRG3: (cell type enhanced, 3001.3 nCPM)
- DRD5: (cell type enhanced, 3.0 nCPM)
- ADGRV1 (adhesion G protein-coupled receptor V1): (cell type enhanced, 931.6 nCPM)
- CDC42EP4: (cell type enhanced, 486.8 nCPM)
- RGS17: (cell type enhanced, 178.2 nCPM)
- LZTS3: (cell type enhanced, 63.6 nCPM)
- DENND11: (cell type enhanced, 47.5 nCPM)
- TFAP2E: (cell type enriched, 73.2 nCPM)
- GUCA1A: (cell type enriched, 53.8 nCPM)
- ENSG00000267952: (cell type enhanced, 8.1 nCPM)
- SLC4A10: (group enriched, 726.1 nCPM)
- PRPH2: (cell type enriched, 1418.0 nCPM)
